Organism: Homo sapiens
Source: ChEA3 tissue library, breast
Content: genes co-expressed with the factor in samples of this tissue

Co-expressed genes (300):
CAPN15, FBRSL1, TBL3, CEP170B, RPUSD1, RHOT2, SNAPC4, ZNF205, UBALD1, ZNF316, NOC4L, MTA1, VARS1, PWWP2B, HGS, CEP131, SF3A2, AGAP3, FBXL19, RAB40C, SCAF1, SLC75A1, LONP1, CSNK1G2, DUS1L,
KLC2, INTS1, TRABD, TELO2, TCF3, HSF1, STK11, TMUB1, STK25, WDR24, HAGHL, ZNF865, STRN4, CHTF18, TRAPPC14, SCRIB, POLRMT, RHBDF1, FASTK, FBXW5, NSMF, DGKQ, SBNO2, PGAP6, CLCN7,
DHX37, PKD1P6, DVL1, FZR1, PHRF1, SLC4A2, ZNF787, TBC1D10B, MOGS, PTPN23, FAAP100, DGKZ, HIP1R, ZNF213, ATAD3B, ZNF777, NEURL4, SIRT6, RABL6, RHBDD3, PIGQ, ANAPC2, ACAP3, INPPL1, MAP3K11,
TMEM259, CHERP, TEAD3, PCNX3, NOC2L, ATP13A1, CAPN10, DCAF15, TRMT2A, ZC3H3, RFNG, LZTS2, E4F1, NAPRT, DHX34, CAMSAP3, PKD1, XRCC3, OGFR, DUSP8, C1orf159, POLD1, SLC25A22, PPP1R16A, PFKL,
ZNF282, NCLN, INF2, CLASRP, SMARCA4, VPS9D1, AP3D1, ABHD16B, CC2D1A, HDAC10, PNKP, NPDC1, CTU2, MGRN1, INPP5E, TNRC18, B4GALNT4, LRRC45, ABHD17A, ERF, ZNF768, RAB11FIP3, NCOR2, WIZ, ZNF628,
PICK1, MIIP, FPGS, TAFAZZIN, BOP1, NELFB, MCRIP2, RAI1, WDR18, DAPK3, KMT2B, ATN1, RP11-1212A22.1, ATG4B, GPS1, PKD1P1, PTOV1, CPTP, GLI4, SYMPK, PIP5K1C, TOP3B, THOP1, MTSS2, ASCC2,
TAF1C, TAF6, RBCK1, PKP3, PIDD1, SSBP4, ADCK5, CTBP1, EPS8L2, LMF2, MBD3, TRMT1, ATAD3A, LRFN4, AMDHD2, TNK2, NDOR1, KCTD13, WDR90, PIM3, SH3GL1, SLC52A2, PRICKLE3, ARVCF, ARHGDIA,
PELP1, MAPK8IP3, FBRS, GAK, RTN4RL2, RTEL1-TNFRSF6B, DOHH, PTGES2, BTBD2, MIB2, MAP1S, ARFGAP1, GPAA1, PPP1R13L, PRR22, SGTA, EDC4, PRSS22, CBLC, FRMD8, GRK2, CDC42EP1, BRF1, LRCH4, GTF2IRD1,
PPP1R12C, NOXA1, PDLIM7, AKAP17A, FBXO46, FLYWCH1, MED25, PAK4, CPSF1, METTL26, PLXNB2, RNF31, EML3, PLEKHN1, HMG20B, ANKRD11, SPPL2B, AGRN, PLXNA3, ATXN2L, ANTKMT, IMPDH1, SLC38A10, COMTD1, LZTR1,
TPRA1, SAMD1, PLEKHM2, DENND4B, MAP2K7, SLC33A2, TSC22D4, TSC2, TMEM161A, SGSM3, ZBTB45, ATP13A2, PACS2, PTDSS2, MROH1, AC138969.4, DPP7, DOT1L, IRF2BP1, RPS6KA4, NPRL3, TRMT61A, GIPC1, PPP1R37, GRAMD1A,
TTLL12, SUPT5H, SCAP, FBXL6, THOC6, TSSC4, MLST8, RABEP2, RP11-274B21.3, SHARPIN, ZNF574, CCDC78, LAMA5, XAB2, MINK1, SLC25A10, DMPK, SARS2, DAZAP1, ENTPD6, KIFC2, RECQL4, FKBP8, KRABD3, RUSF1,
SPNS1, RHPN1, SPATA2L, SEPTIN9, CHPF, FHIP2B, PLEKHH3, SLX1A, MYPOP, SLC2A4RG, ZNF668, FAM234A, ZMIZ2, SIX5, ZFTRAF1, IDUA, ABCB8, TYK2, MGAT4B, ANKS3, MIER2, LIME1, PIK3R2, GPSM1, MAN2C1

Transcription factor: ZNF598 (zinc finger protein 598, E3 ubiquitin ligase)
